# GCNT2

Organism: Homo sapiens
Source: Harmonizome dataset Pathway Commons Protein-Protein Interactions
Set type: interacting protein
Association: protein-protein associations from low-throughput or high-throughput protein-protein interaction data
Measurement: association by data aggregation

glucosaminyl (N-acetyl) transferase 2, I-branching enzyme (I blood group). This gene encodes the enzyme responsible for formation of the blood group I antigen. The i and I antigens are distinguished by linear and branched poly-N-acetyllactosaminoglycans, respectively. The encoded protein is the I-branching enzyme, a beta-1,6-N-acetylglucosaminyltransferase responsible for the conversion of fetal i antigen to adult I antigen in erythrocytes during embryonic development. Mutations in this gene have been associated with adult i blood group phenotype. Alternatively spliced transcript variants encoding different isoforms have been described. [provided by RefSeq, Jul 2008] (NCBI Entrez Gene Database, 2651)

Genes (1):
PRKN

Link: http://www.ncbi.nlm.nih.gov/gene/2651
